microRNA set: CRLF3
Species: Homo sapiens
Database: miEAA, miRTarBase mature

microRNAs (64):
hsa-miR-10a-5p hsa-miR-10b-5p hsa-miR-1183 hsa-miR-1233-5p hsa-miR-1273h-5p hsa-miR-149-3p hsa-miR-1827 hsa-miR-1910-3p hsa-miR-192-5p hsa-miR-200b-3p hsa-miR-200c-3p hsa-miR-203b-3p hsa-miR-215-5p hsa-miR-2467-3p hsa-miR-30b-3p hsa-miR-3609 hsa-miR-3612 hsa-miR-3689a-3p hsa-miR-3689b-3p hsa-miR-3689c hsa-miR-375-3p hsa-miR-377-5p hsa-miR-4257 hsa-miR-429 hsa-miR-455-3p
hsa-miR-4728-5p hsa-miR-4743-3p hsa-miR-4778-5p hsa-miR-495-3p hsa-miR-504-5p hsa-miR-508-5p hsa-miR-5186 hsa-miR-520g-3p hsa-miR-520h hsa-miR-548ah-5p hsa-miR-548c-3p hsa-miR-555 hsa-miR-5688 hsa-miR-6086 hsa-miR-6499-3p hsa-miR-650 hsa-miR-6511a-5p hsa-miR-6512-3p hsa-miR-6516-5p hsa-miR-661 hsa-miR-671-5p hsa-miR-6720-5p hsa-miR-6742-3p hsa-miR-6778-5p hsa-miR-6779-5p
hsa-miR-6780a-5p hsa-miR-6785-5p hsa-miR-6799-5p hsa-miR-6849-3p hsa-miR-6861-5p hsa-miR-6883-5p hsa-miR-6888-3p hsa-miR-7-1-3p hsa-miR-7-2-3p hsa-miR-708-3p hsa-miR-7106-5p hsa-miR-766-3p hsa-miR-7848-3p hsa-miR-887-3p
